Organism: Caenorhabditis elegans
Source: WormBase phenotype annotations

Genes whose perturbation gives this phenotype (18):
- cdkr-3 (CDK5RAP3 protein homolog): (allele) WBPaper00050013
- daf-25 (Dauer abnormal formation protein 25): (allele) WBPaper00037841
- egl-4 (cGMP-dependent protein kinase;cGMP-dependent protein kinase egl-4): (allele) WBPaper00004310
- grk-2 (G protein-coupled receptor kinase 2): (allele) WBPaper00013467; (allele) WBPaper00035961
- nrf-5 (Nose resistant to fluoxetine protein 5): (allele) WBPaper00045871
- nsy-1 (Mitogen-activated protein kinase kinase kinase nsy-1;mitogen-activated protein kinase kinase kinase): (allele) WBPaper00028386
- ocr-2 (Ion transport domain-containing protein): (allele) WBPaper00035961
- odr-10 (Serpentine receptor class r-10): (allele) WBPaper00002421
- odr-3 (Guanine nucleotide-binding protein alpha-17 subunit): (allele) WBPaper00001786; (allele) WBPaper00050013
- odr-4 (Odorant response abnormal protein 4): (allele) WBPaper00001786
- odr-6: (allele) WBPaper00001786
- odr-7 (Nuclear hormone receptor family member odr-7): (allele) WBPaper00002090
- odr-8 (Ufm1-specific protease): (allele) WBPaper00050013
- osm-5 (Intraflagellar transport protein 88 homolog): (allele) WBPaper00024944
- osm-9 (Ion transport domain-containing protein): (allele) WBPaper00002930
- uba-5 (Ubiquitin-like modifier-activating enzyme 5): (allele) WBPaper00050013
- W02B3.8 (ncRNA): (allele) WBPaper00035961
- Y48G1A.8: (allele) WBPaper00037841

Phenotype: diacetyl chemotaxis defective
Failure to execute the characteristic response to diacetyl as defined by control animals. In C.elegans diacetyl is typically attractive.
Identifier: WBPhenotype:0000303
Parent terms: is a odorant positive chemotaxis defective; is a diacetyl chemotaxis variant
